PMC6095988 F2
Homo sapiens, Enrichr library PFOCR Pathways 2023

Study: PMC6095988
Set type: genes read from a pathway figure of a published paper
Resource: https://pfocr.wikipathways.org/

Genes (9):
SRY AR SRC SMAD3 NCOA1 TBP CALR SHBG TAF2
